# ZBED3 (zinc finger BED-type containing 3)

Organism: Homo sapiens
Source: ChEA3 tissue library, lymphatic
Content: genes co-expressed with the factor in samples of this tissue

Co-expressed genes (300):
NSFL1C, HOXA3, ZNF629, RP11-1223D19.2, BPI, SRP54-AS1, ZFTA, POLDIP2, C11orf97, NUDT3, SPAAR, FAM187A, HOXA7, RP11-1223D19.1, CENPBD1P, TBC1D14, MLEC, AMMECR1L, EIF4ENIF1, CLDN34, CPT2, BMS1, ERMAP, GPR162, ZNF322,
ACSM5, SELENON, CEP164P1, NUPR2, ZBTB45P1, RP13-33H18.1, AC004381.8, NR2E3, CATSPERZ, DNAAF4, SLC30A5, KNOP1, RP11-249L12.1, DRC11, DEFB109D, FOXK2, ALX3, OR7E47P, RP11-382B18.5, RP11-123K3.4, CST13P, POM121L9P, PINK1, RP13-512J5.1, BBOF1,
BMS1P3, ABHD16A, C16orf82, RP11-50E11.2, RP11-23J9.6, TUBA3C, AC096579.13, TAS2R1, RNY4P13, AC016582.2, INHCAP, CXorf51B, RP5-937E21.8, XX-FW81066F1.2, C1QTNF9B, E2F4, TMED6, ZNRF2P2, REP15, RP11-795F19.5, GPS2, RP11-505K9.4, TRPC5OS, HCG22, GPR79P,
CCDC196, TSSK1B, RPS21P4, H2BC1, CTD-2666L21.1, GFOD3P, NBPF1, GLUD1P2, AC005779.2, PPP1R2P1, RP11-262H14.11, HSFY2, RP11-402G3.3, SUGT1P1, ATE1OSP, AC009120.3, SMURF2P1, MRPL35P3, SULT1A2, GS1-259H13.13, RP11-407P15.1, SCAMP1, LRRC7, PSPC1P1, RP11-402G3.5,
PDXDC1, GCSHP3, AC010547.9, CSNK2A1, CSPG4P5, PFN1P3, RP11-369J21.13, XXBAC-BPG32J3.20, TRGV1, VPS11, RP11-392E22.5, SMIM2, TPTE, ZFP90, RP3-511B24.5, PRM2, PPP1R2B, RCN1P2, RP11-6L6.2, PAIP2, RP11-574E24.3, CD99P1, STRIP1, ADAM7, RAB3A,
PKD1L3, HCG27, JRK, RP11-55J15.2, RP11-322N21.2, RP11-111F5.5, CSPG4P11, RNASE11, INCA1, OR5BK1P, SEC22B, PGBD4P3, RP11-84A14.6, GCSHP5, R3HDM2, RP11-403I13.9, RP11-141C7.2, PDZK1P1, RP1-302G2.5, AC007875.2, CTD-2547E10.6, TRIM26BP, ARMCX3, AC092651.1, RP1-172N19.1,
CTD-2313N18.7, RP11-303G3.6, RP11-403I13.4, RP11-108M9.5, CT83, PFN1P6, CCDC150P1, RP11-6B6.3, MTRF1L, ACOT6, RP11-343C2.7, RP11-128B16.5, RFX4, AC027682.1, SEPTIN14P19, RP13-210D15.9, TRIOBP, RP11-236F9.2, RPL23AP87, ZSWIM9, RP11-756A22.7, ULK4P2, RP11-266K4.1, FIGNL2, RP11-475I24.9,
PPP1R2, DEFB109B, BPHL, CCDC192, RP11-69H7.2, ANKRD18CP, RP3-461F17.3, RP11-96C23.11, WEE2, RP4-777O23.3, DDN, UBXN8, RP11-690I21.3, BAHD1, CDIPTOSP, RP11-104G3.2, ZNF705EP, AC000095.12, AF011889.5, GNRHR, RP11-291L22.9, PPP1R9B, RASA4DP, CERS6, FUT4,
AC108938.5, OR7E126P, FBXL19, KRTAP5-2, PFN1P4, CYP4F25P, CR848007.2, ALG1L2, RP11-73B2.6, AGAP12P, AC144568.4, MIPEPP3, ST7, ADRB3, ZBTB45, BMS1P7, SPNS1, OR2C3, ESRRAP2, FAM238A, LRP4, RP11-453E17.3, FAM90A2P, RP11-553K23.2, ENPP7P1,
BMS1P4, LMLN, TP53TG3D, ARMH4, CAPN3, RAB28P5, ZNF518A, CTB-161M19.2, RP11-23J9.7, LINC03124, RPL23AP53, WASHC2FP, GS1-600G8.4, RP11-885B4.2, SNX18P26, GALNT2, CSPG4P10, RP11-611O2.3, RPL23AP34, PCBP2, ANKRD20A5P, RBBP4P2, RP11-113C12.4, CCDC179, ZCCHC18,
EFR3B, AC007272.3, FAM236A, TTC36, CAPN5, RP11-343C2.9, NKD1, HAPSTR1, DCP1A, SYNJ2BP-COX16, PDPK2P, NPPA, NBPF5P, CT62, ROCK1, LINC00674, NKX6-2, SLC50A1, AC025263.3, DPY19L4, TDH, IFT70B, RP11-27I1.4, ZBED1, CFAP99,
GFER, AC068279.3, LRRC37BP1, ADAM20P1, RP11-215A19.2, MNT, RP11-307F22.2, INTS12, MRPL46, LRRC8B, RP11-723O4.3, HMGB3P20, TUBA3E, ZNF710, SMIM10L2B, MRPS31P4, AAMDC, PDPK1, RPSAP65, PDPR, RCN1, NCOR1P1, CSNK1G1, CCDC197, NUDT7
